forebrain dorsal/ventral pattern formation
Canis lupus familiaris, Gene Ontology annotations

The formation of specific regional progenitor domains along the dorsal-ventral axis in the developing forebrain.

Identifier: GO:0021798
Synonyms: forebrain dorsal-ventral pattern formation; forebrain dorsoventral pattern formation
Parent terms: is a dorsal/ventral pattern formation; part of forebrain regionalization
Aspect: biological process
Evidence codes: IEA electronic annotation

Genes annotated directly (1):
- SIX3 (SIX homeobox 3): involved in, IEA
